nonhomologous end joining complex
Homo sapiens, Harmonizome dataset COMPARTMENTS Curated Protein Localization Evidence Scores

A protein complex that plays a role in DNA double-strand break repair via nonhomologous end joining. Such complexes typically contain a specialized DNA ligase (e.g. Lig4 in eukaryotes) and one or more proteins that bind to DNA ends. (Gene Ontology, GO_0070419)

Set type: cellular component
Association: protein-cellular component associations by integrating evidence from manual literature curation
Measurement: association by literature curation

Genes (7):
- XRCC5 (X-ray repair cross complementing 5)
- XRCC4 (X-ray repair cross complementing 4)
- XRCC6 (X-ray repair cross complementing 6)
- PRKDC (protein kinase, DNA-activated, catalytic subunit)
- LIG4 (DNA ligase 4)
- NHEJ1 (non-homologous end joining factor 1)
- ATP23 (ATP23 metallopeptidase and ATP synthase assembly factor homolog)
